Organism: Gallus gallus
Source: Gene Ontology annotations
Aspect: biological process
Evidence codes: IEA electronic annotation

Genes annotated directly (3):
- ACLY (ATP citrate lyase): involved in, IEA
- HMGCR (3-hydroxy-3-methylglutaryl-CoA reductase): involved in, IEA
- ACAT1 (acetyl-CoA acetyltransferase 1): involved in, IEA

Further genes annotated to more specific terms (10):
- DCAKD (dephospho-CoA kinase domain containing)
- NUDT19 (nudix hydrolase 19)
- ACOT7 (acyl-CoA thioesterase 7)
- A0A8V0ZIN8
- PANK3 (pantothenate kinase 3)
- NUDT8 (nudix hydrolase 8)
- PPCDC (phosphopantothenoylcysteine decarboxylase)
- PPCS (phosphopantothenoylcysteine synthetase)
- PANK2 (pantothenate kinase 2)
- PANK4 (pantothenate kinase 4)

GO term: coenzyme A metabolic process
The chemical reactions and pathways involving coenzyme A, 3'-phosphoadenosine-(5')diphospho(4')pantatheine, an acyl carrier in many acylation and acyl-transfer reactions in which the intermediate is a thiol ester.
Identifier: GO:0015936
Synonyms: CoA metabolism; coenzyme A metabolism
Parent terms: is a nucleoside phosphate metabolic process; is a sulfur compound metabolic process; is a purine-containing compound metabolic process
Child terms with annotated genes: coenzyme A biosynthetic process (9); coenzyme A catabolic process (2)
